Relations of Homo sapiens F2R in curated interaction databases, through Pathway Commons

F2R interacts with AP3D1 (BioGRID) [PMID 22833563]; ARMC6 (BioGRID) [PMID 33961781]; ARRDC3 (BioGRID) [PMID 26490116, 32634127]; ATP13A2 (IntAct/BioGRID) [PMID 22645275]; CAPN1 (IntAct/BioGRID/HPRD) [PMID 10978167, 25241761]; CAV1 (IntAct/BioGRID) [PMID 17848177, 20826780]; CHMP4A (BioGRID) [PMID 22547407]; CHRD (BioGRID) [PMID 21988832]; CRYL1 (IntAct/BioGRID) [PMID 28514442]; CTSG (HPRD) [PMID 10978167]; CXCL14 (BioGRID) [PMID 30204129]; ELANE (HPRD) [PMID 10978167]; F2 (BIND/IntAct/DIP/HPRD) [PMID 8136362, 10644723, 15707890, 18250335]; F2RL2 (IntAct/DIP) [PMID 17376866]; FLOT2 (BioGRID) [PMID 15492257]; FURIN (BioGRID) [PMID 26283733]; GNA12 (BioGRID/HPRD) [PMID 8290554]; GNA13 (IntAct/BioGRID/HPRD) [PMID 8290554, 10922491, 23773523]; GNA15 (HPRD) [PMID 10644723]; GNAI2 (BioGRID/HPRD) [PMID 8982657, 10644723]; GNAQ (BioGRID) [PMID 8982657]; GNAT1 (HPRD) [PMID 10583385]; GPRASP1 (HPRD) [PMID 15452121]; GRPR (IntAct/BioGRID) [PMID 28514442]; ITGAV (HPRD) [PMID 11278329].
F2R interacts with MAPK14 (BioGRID) [PMID 26391660]; MMP1 (BIND/IntAct/BioGRID) [PMID 15707890, 25241761]; PCSK7 (BioGRID) [PMID 26283733]; PDCD6IP (BioGRID) [PMID 22547407, 22833563, 26490116]; PLG (HPRD) [PMID 10978167]; PROCR (IntAct/DIP/BioGRID) [PMID 17299037, 20826780]; PRTN3 (HPRD) [PMID 10978167]; PSAP (IntAct) [PMID 26370502]; SNX1 (BioGRID/HPRD) [PMID 12058063]; SSX2IP (IntAct) [PMID 26675238]; TAB1 (BioGRID) [PMID 26391660]; TAB2 (BioGRID) [PMID 26391660]; TMED2 (IntAct) [PMID 21219331].